microRNA set: 2022-03-05 00:00:00
Species: Mus musculus
Database: miEAA, miRTarBase mature

microRNAs (23):
mmu-miR-3102-3p, mmu-miR-466b-3p, mmu-miR-1264-3p, mmu-miR-3077-3p, mmu-miR-546, mmu-miR-3089-5p, mmu-miR-3106-5p, mmu-miR-5133, mmu-miR-374b-5p, mmu-miR-5114, mmu-miR-3471, mmu-miR-466c-3p, mmu-miR-122-5p, mmu-miR-493-3p, mmu-miR-24-3p, mmu-miR-143-3p, mmu-miR-369-3p, mmu-miR-139-5p, mmu-miR-466l-3p, mmu-miR-3475-3p, mmu-miR-1194, mmu-miR-335-3p, mmu-miR-466p-3p
